Relations of Homo sapiens TRMT12 in curated interaction databases, through Pathway Commons

TRMT12 interacts with CA5B (BioGRID) [PMID 35831314]; CCT2 (IntAct/BioGRID) [PMID 28514442]; CKAP2 (BioGRID) [PMID 33961781]; HNF4A (BIND) [PMID 14988562]; HSPA4 (IntAct/BioGRID) [PMID 28514442, 33961781]; HSPA8 (IntAct/BioGRID) [PMID 28514442, 33961781]; LNX1 (IntAct/BioGRID) [PMID 25416956]; NUDT1 (IntAct/BioGRID) [PMID 32296183]; ONECUT1 (BIND) [PMID 14988562]; PRDM6 (IntAct/BioGRID) [PMID 32296183]; WDR45B (BioGRID) [PMID 35831314]; ZNF556 (IntAct/BioGRID) [PMID 28514442, 33961781].